Compound: benzydamine
Species: Homo sapiens
Database: DrugCentral

Targets (4):
- GUCY1A1 (guanylate cyclase 1 soluble subunit alpha 1): pEC50 5.99; enzyme
- GUCY1A2 (guanylate cyclase 1 soluble subunit alpha 2): pEC50 5.99; enzyme
- GUCY1B1 (guanylate cyclase 1 soluble subunit beta 1): pEC50 5.99; enzyme
- GUCY1B2 (guanylate cyclase 1 soluble subunit beta 2 (pseudogene)): pEC50 5.99; enzyme
